# peptidyl-arginine 3-dioxygenase activity

Organism: Mus musculus
Source: Gene Ontology annotations
Aspect: molecular function
Evidence codes: IBA biological aspect of ancestor; IEA electronic annotation; ISO sequence orthology; ISS sequence or structural similarity

Catalyzes the reaction: 2-oxoglutarate + [protein]-L-arginine + O2 = [protein]-(3R)-3-hydroxy-L-arginine + CO2 + succinate.

Genes annotated directly (1):
- Kdm8 (lysine (K)-specific demethylase 8): enables, IEA; ISS; IBA; ISO

Identifier: GO:0106157
Synonyms: L-arginine 3-hydroxylase activity
Parent terms: is a 2-oxoglutarate-dependent dioxygenase activity; is a catalytic activity, acting on a protein
